Organism: Homo sapiens
Source: CellMarker 2.0
Tissue: Hippocampus
Condition: normal

Marker genes (6):
- ALF1: experiment (PMID 31942070)
- C1QB (complement C1q B chain): experiment (PMID 31942070)
- CD68 (CD68 molecule): experiment (PMID 31942070)
- MKI67 (marker of proliferation Ki-67): experiment (PMID 31942070)
- PTPRC (protein tyrosine phosphatase receptor type C): experiment (PMID 31942070)
- ΤOΡ2Α: experiment (PMID 31942070)

Cell type: Microglial cell, Hippocampus
Cell Ontology: CL:0000129
Papers: Decoding the development of the human hippocampus. Nature 2020 (PMID 31942070)
